Organism: Canis lupus familiaris
Source: Gene Ontology annotations
Aspect: molecular function
Evidence codes: IEA electronic annotation

Genes annotated directly (1):
- NUDT3 (nudix hydrolase 3): enables, IEA

GO term: inositol diphosphate tetrakisphosphate diphosphatase activity
Catalysis of the reaction: diphospho-1D-myo-inositol tetrakisphosphate + H2O = 1D-myo-inositol pentakisphosphate + phosphate.
Identifier: GO:0052840
Parent terms: is a diphosphoinositol-polyphosphate diphosphatase activity
